Organism: Homo sapiens
Source: ChEA3 tissue library, lymphatic
Content: genes co-expressed with the factor in samples of this tissue

Co-expressed genes (300):
TBL3, DDX49, YIF1B, CHMP1A, GSS, CIAPIN1, TMED9, WDR18, LYPLA2, MRPL28, FBXW9, CDK5, DDX28, PUF60, SARS2, CTU2, LMAN2, DPP3, KATNB1, SLC39A3, SLC35B2, ALG1, ARSA, ELK1, ATP6AP1,
TMEM222, ADPRS, ZNHIT2, GTF3C5, MVB12A, THAP8, BCKDK, DHX16, BNIP1, SNRPB, LRRC14, PSKH1, TEDC2, TOMM40L, TUBG1, POP7, PYCR3, CCDC51, USP5, SEC61A1, GPAA1, MVP, SURF4, DPH2, AP2A1,
PGAM1, MRPS16, POLR2E, SLC25A11, GFUS, RTEL1, RNF40, MIF, ATG4B, PTPA, FARSA, ATP5F1B, EXOSC4, RABGGTA, CLPP, SLC35A4, FBXL9P, DDOST, MPG, EFTUD2, CDC37, COMMD5, APEH, FAM32A, SF3B4,
GPS1, MCRS1, TMEM115, ELAC2, NUDT16L1, MVD, MINPP1, DHX30, PEX16, MYDGF, GALE, GPR137, GBA1, ALDOA, NCKIPSD, CDPF1, NOC2L, IFRD2, PPP1CA, DPM2, GRWD1, PSMD8, DRG2, BABAM1, NOC4L,
PAQR6, RIC8A, SEC24C, JMJD4, ALG12, G6PD, SLC66A1, GPI, ARMC6, FLAD1, RBCK1, RRP9, CYB561D2, PSMC4, TMEM177, ALG3, SLC16A3, RBM42, CSTF2, YIPF1, ACOT8, SEC13, NELFE, ZNF408, DOHH,
CIAO1, MLF2, PPIA, ATG13, SHPK, BAK1, PSMC3, TXLNA, RER1, RUVBL2, BCAP31, NSDHL, TAGLN2, RHBDD3, BRMS1, TBCB, NUDT5, APEX2, DOLK, ERAL1, KEAP1, ENO1, IDH3G, HSPBP1, B3GAT3,
CFL1, ACOT4, KARS1, TUSC2, COQ8B, LIN37, VPS16, VPS18, BZW1, NDUFS8, MLST8, AIMP2, MRPL12, COPZ1, CCDC71, PI4KB, TPI1, GYS1, POLD2, BCS1L, NAA20, GGT1, PSMD13, GPR108, PRADC1,
CDIP1, IKBKG, TUBG2, FTSJ1, ARF1, HGH1, EIPR1, NCDN, RPUSD2, YIF1A, MED29, ZSWIM3, DHPS, HACL2, VKORC1, SHMT2, ITPA, ECE2, EDEM2, MRPS26, NCLN, GALK1, PSMB1, SLC25A22, AGTRAP,
SGTA, STRAP, LMAN2L, PEF1, HMOX2, CHAC2, EXOC7, EBP, EIF5A, PPP5C, HARS1, C1GALT1C1, PREB, SUPT5H, NDUFV1, SDHA, IFI35, SLC26A6, GHITM, APRT, FIBP, TBL2, FAM234A, C1orf53, RBM10,
PSMA5, KPTN, IDH3B, ADRM1, CIAO2B, SDHB, NHP2, DNASE2, RASSF7, PDZD11, MRM1, MRPS7, DCUN1D5, SARS1, NR1H2, TMEM53, ABCF2, TRAF7, UBE2F-SCLY, ZFPL1, BTF3L4P2, HK1, SLC39A13, NAPA, SLC25A20,
MRPL38, AP2S1, MTCH2, KLHDC3, HS1BP3, PUSL1, SFXN1, TUBB4B, THOC3, PSMA1, PEMT, COPE, TYK2, LTAP1, CLP1, METTL26, ARFGAP2, DYNC2I2, NDUFAF3, MAD2L2, HMGCL, TSSC4, HINT2, TMED3, PPP2R5D,
DTYMK, ERCC3, METTL13, DGCR6L, YARS1, COMT, BSG, BRME1, TELO2, FDX2, GEMIN8, PIN1, PSME2, MRPL58, AAMP, MAD2L1BP, AIFM2, TK1, PSMB6, EXOSC5, EIF4EBP1, SRPRA, MFNG, RP11-529K1.3, ETHE1

Transcription factor: ZNF668 (zinc finger protein 668)
